Organism: Homo sapiens
Source: Harmonizome dataset GeneRIF Biological Term Annotations
Set type: biological term
Association: gene-biological term associations from literature-supported statements describing functions of genes
Measurement: association by literature curation

Genes (29):
ARF6 PTK2 SEMA7A SEMA5A NRP2 MET SEMA3D RIT2 PLXNB1 PLXNB3 RAC1 RRAS PLXND1 SNRPE ARHGEF11 SEMA3E CFL1 ARHGDIA PLXNA2 PLXNA3 PLXNB2 SEMA4D NRP1 SEMA3A PLXNA1
PLXNC1 ITGB1 ARHGEF12 RASA1

Set: plexin
